Cystinuria
Homo sapiens, Enrichr library Rare Diseases AutoRIF Gene Lists

Set type: genes associated with a disease
Resource: https://amp.pharm.mssm.edu/geneshot/

Genes (96):
SLC1A5, AQP2, SLC7A9, TRIO, MSN, SLC3A2, AFM, APRT, CLCN5, CPM, MSC, SLC7A10, TANK, CAD, MYC, PKHD1, SLC3A1, XDH, MAK, MPG, REN, MARCO, SRL, KIT, CTNS,
LPA, CLC, TPM3, HPRT1, SLC6A19, OAT, ANKAR, SHBG, ALPI, APC, RYR3, DCXR, PRKN, RYR1, EGFR, PMAIP1, SLC22A12, CLU, ENDOU, PPM1B, MARS1, PREP, ITCH, OCRL, POLE,
PREPL, PAX8, CLCNKB, MTM1, NUCLEOLIN, SLC1A1, ATR, SLC7A5, SLC31A1, ACE, HSP90AA1, SLC9A7, SCNN1B, FAU, LAT, CAMKMT, RYR2, SLC15A1, SLC7A11, LIF, SLC7A7, MCAT, SLC7A13, NIN, LAT2,
UMOD, TNN, C3, BOLL, AGXT, DDX39A, MSX1, POMC, INS, CA2, PKD2, PTH, SACS, SLC12A1, INHA, BAD, VDR, GRHPR, SLC37A1, BLM, SLC7A1
